TYE7 (Tye7p)
Saccharomyces cerevisiae, TFLink, small- and large-scale evidence

Targets (1088):
AAT2, ABF2, ABP1, ABP140, ACB1, ACO1, ACO2, ACS2, ADE16, ADE5, ADH1, ADH2, ADH3, ADH4, ADH5, ADY2, ADY4, AGA1, AGA2, AGP2, AHC1, AHC2, AIM17, AIM20, AIM34,
AIM4, AIM41, AIM46, AKR1, ALB1, ALD2, ALD3, ALD5, ALD6, ALG12, ALG14, ALG3, ALG7, ALG9, ALO1, ALP1, ALT1, ANP1, APE3, APP1, APQ12, APS1, APS2, ARC40, ARE1,
ARF1, ARF3, ARG4, ARL1, ARL3, ARO10, ART5, ASI1, ASN2, AST2, ATG1, ATG32, ATM1, ATP1, ATP14, ATP15, ATP17, ATP18, ATP19, ATP2, ATP20, ATP23, ATP3, ATP7, ATR1,
ATX1, AVO1, AVT3, AVT6, AZR1, BAP3, BAR1, BAT1, BAT2, BCH1, BCY1, BDH1, BDH2, BDS1, BET5, BGL2, BIO2, BIR1, BMH1, BNA3, BNA4, BOI2, BPT1, BRE2, BRE5,
BSC5, BUD14, BUD19, BUD2, BUD20, BUD21, BUD22, BUD26, BUD27, BUD28, BUL1, CAB1, CAF16, CAF20, CAJ1, CAM1, CAR2, CAT2, CBC2, CBF1, CCR4, CCT6, CDC19, CDC24, CDC31,
CDC6, CEP3, CHO2, CHS2, CHS7, CHZ1, CIN4, CIR1, CIS3, CIT2, CKB2, CKS1, CLN2, CMC1, CMD1, CMP2, CMS1, CNL1, CNS1, COF1, COG1, COX12, COX13, COX14, COX16,
COX17, COX18, COX7, COX8, CPR4, CRH1, CRT10, CSE4, CSL4, CSN9, CSR1, CST6, CTS1, CUP1-1, CUP1-2, CUZ1, CWC15, CWC27, CWP2, CYB5, CYC7, CYS3, CYS4, DAK1, DAN4,
DAP1, DCI1, DED81, DEF1, DFR1, DHH1, DIG1, DJP1, DMA1, DMA2, DML1, DOC1, DPB3, DPB4, DPL1, DPS1, DSE1, DSE2, DSF1, DSK2, DSS4, DTR1, DUG1, DUR3, DUS4,
DUT1, DYN2, EAR1, EBP2, ECM1, ECM15, EFT1, EGD1, EHD3, ELC1, ELF1, ELO3, EMC2, EMC4, EMC5, EMP70, ENO1, ENO2, EOS1, EPT1, ERC1, ERG13, ERG26, ERG28, ERG3,
ERG4, ERG9, ERP2, ERR1, ERR2, ERR3, ERV15, ERV46, EXG1, EXG2, FAA1, FAF1, FBA1, FCF1, FCF2, FCY1, FCY2, FCY22, FEX2, FIT2, FIT3, FLC1, FLO1, FLO5, FLR1,
FMP42, FMP52, FPK1, FPR1, FRE2, FRQ1, FRS1, FRS2, FRT1, FUM1, FUN19, FUN26, FUR1, FUS1, FUS3, FYV5, FYV7, GAA1, GAC1, GAL2, GAR1, GAS3, GAS5, GCD11, GCR1,
GDA1, GDH1, GDI1, GEP5, GIC2, GIM4, GIM5, GIP3, GIR2, GIS1, GIS2, GLE1, GLK1, GLN3, GLT1, GLY1, GNA1, GON7, GOT1, GPI13, GPI15, GPI16, GPI2, GPP1, GPX2,
GRX1, GRX2, GRX8, GSH1, GTS1, GUK1, GUS1, GUT1, GUT2, GWT1, HAC1, HEK2, HEM1, HER1, HES1, HHF1, HHT1, HIR2, HIS3, HIS5, HKR1, HMF1, HMLALPHA1, HMRA1, HMS2,
HNM1, HNT2, HNT3, HOL1, HOM3, HOM6, HPF1, HPT1, HRI1, HRR25, HSL7, HSP10, HSP150, HSP60, HSV2, HTA1, HTA2, HTB1, HTB2, HTZ1, HUA1, HUB1, HYM1, IBD2, ICE2,
ICT1, IGO2, ILV1, ILV6, IMD1, IMD2, IMD3, IMG2, IML1, IML2, IMP1, IMP4, INA17, INM1, INN1, IPP1, IRC22, IRC23, IRC25, ISC1, ISD11, ISF1, IST3, ISU2, IXR1,
JID1, KAR2, KCS1, KES1, KGD1, KRE1, KRE6, KRI1, KRR1, KTR3, LAP2, LAP3, LAS17, LAS21, LCB1, LCL2, LDB19, LEU1, LEU2, LGE1, LHP1, LOC1, LPX1, LRP1, LSM12,
LSM2, LSM3, LSM4, LSM5, LSM6, LSM7, LTP1, LTV1, LYP1, LYS1, LYS21, LYS4, LYS5, MAK16, MAK3, MAL11, MAL13, MATALPHA1, MCA1, MCH4, MCH5, MCK1, MCM2, MCT1, MDH2,
MDJ1, MDL2, MDM10, MDM12, MDM35, MED11, MEH1, MEK1, MEP1, MET10, MET12, MET17, MET2, MET22, MET31, MET5, MF(ALPHA)1, MF(ALPHA)2, MFA1, MFG1, MGE1, MGR1, MIC12, MIC19, MID2,
MIM1, MIX23, MKK1, MLF3, MMF1, MMP1, MMS2, MNN1, MNN2, MNS1, MNT2, MOD5, MPC1, MPP6, MRN1, MRP10, MRP17, MRP21, MRP4, MRP7, MRPL15, MRPL20, MRPL24, MRPL27, MRPL31,
MRPL32, MRPL33, MRPL37, MRPL38, MRPL39, MRPL4, MRPL44, MRPL50, MRPL6, MRPS16, MRPS17, MRPS18, MRS2, MRT4, MRX7, MRX9, MSA1, MSA2, MSC2, MSH5, MSI1, MSL5, MSN2, MTC3, MTC5,
MTQ2, MVD1, MXR1, MYO4, MZM1, NAT5, NCB2, NCP1, NDE2, NDJ1, NFS1, NFU1, NGR1, NHP2, NHP6A, NIP7, NIS1, NNT1, NOP1, NOP10, NOP15, NOP16, NOP4, NOP53, NOP8,
NPL3, NRD1, NRT1, NSE1, NSE5, NTF2, NTH2, NTR2, NUP42, NUP60, NUP84, NYV1, OAC1, OCA2, ODC2, OLI1, OST3, OST4, OSW1, OXA1, PAA1, PAC2, PAN1, PAT1, PAU14,
PAU19, PAU22, PAU23, PCI8, PCM1, PCS60, PDA1, PDC1, PDC5, PDC6, PDH1, PDR16, PEP1, PET309, PEX14, PEX17, PEX32, PFK2, PGA2, PGC1, PGI1, PGK1, PGM1, PGM2, PGS1,
PGU1, PHA2, PHM6, PHO11, PHO2, PHO5, PHO85, PHO92, PIM1, PIN3, PIR1, PIR3, PKR1, PLB2, PLB3, PLP2, PMI40, PMP3, PMT2, PMT3, PMT4, POC4, POP5, POP6, POP7,
POP8, POR1, POR2, PPA2, PPH22, PRB1, PRE1, PRE9, PRM1, PRM5, PRP11, PRR1, PRY1, PRY2, PRY3, PSF3, PSP1, PSR1, PST2, PTA1, PTC6, PTH1, PTK1, PTP1, PTP2,
PTR2, PUB1, PUS1, PUT2, PUT3, PXA1, PXA2, PXR1, PYK2, QCR7, QCR8, QDR3, QRI5, RAD33, RAD53, RBL2, RCF1, RDI1, RDL1, RDL2, RDS1, REE1, RET2, RET3, REX4,
RHO2, RIB4, RIB5, RIM1, RIM101, RIM11, RIM21, RIP1, RIT1, RLM1, RLP24, RME1, RNR4, RPA12, RPA34, RPB10, RPB4, RPB9, RPC10, RPF2, RPL11A, RPL11B, RPL14A, RPL14B, RPL16A,
RPL17A, RPL17B, RPL19A, RPL19B, RPL20A, RPL20B, RPL21A, RPL22A, RPL22B, RPL23A, RPL23B, RPL24A, RPL24B, RPL25, RPL26A, RPL26B, RPL27A, RPL27B, RPL28, RPL29, RPL3, RPL30, RPL31A, RPL31B, RPL32,
RPL33A, RPL33B, RPL34B, RPL35A, RPL35B, RPL36A, RPL36B, RPL37A, RPL37B, RPL38, RPL40A, RPL40B, RPL41A, RPL41B, RPL42A, RPL42B, RPL43A, RPL43B, RPL4A, RPL4B, RPL6A, RPL7A, RPL8A, RPL8B, RPN13,
RPN3, RPP0, RPP1A, RPS10A, RPS10B, RPS11A, RPS11B, RPS12, RPS13, RPS15, RPS16B, RPS17A, RPS17B, RPS18A, RPS18B, RPS19A, RPS19B, RPS1A, RPS1B, RPS21A, RPS21B, RPS22A, RPS22B, RPS23A, RPS23B,
RPS24B, RPS25A, RPS25B, RPS26A, RPS26B, RPS27A, RPS27B, RPS28B, RPS29A, RPS29B, RPS3, RPS30A, RPS30B, RPS31, RPS6A, RPS6B, RRD1, RRG7, RRP1, RRP17, RRP36, RRP46, RRP7, RRS1, RRT12,
RRT14, RSA3, RSC58, RSM18, RSM19, RSM27, RSN1, RSP5, RTC2, RTC5, RTC6, RTS1, RTS3, RTT102, RUB1, SAC1, SAC6, SAD1, SAF1, SAG1, SAM1, SAM2, SAP30, SBH2, SBP1,
SCD5, SCH9, SCT1, SCW10, SCW4, SDH5, SDO1, SDS23, SDS24, SEC1, SEC11, SEC17, SEC61, SEC66, SEC72, SED1, SEN34, SEO1, SET1, SFM1, SFT1, SGS1, SHG1, SHY1, SIM1,
SIP5, SIT4, SKG3, SKP1, SLA2, SLC1, SLG1, SLI1, SLM3, SLY41, SMD2, SMD3, SMK1, SMP1, SMT3, SMX2, SNA4, SNC1, SNC2, SND2, SNF5, SNF7, SNL1, SNU56, SNX3,
SOD1, SOL2, SPB1, SPC19, SPC2, SPC25, SPC3, SPE1, SPE2, SPF1, SPL2, SPO11, SPP2, SPT16, SPT4, SRB2, SRB6, SRL1, SRP102, SRP21, SRP40, SRV2, SSB1, SSC1, SSE2,
SSH1, SSN3, SSP120, SSS1, SST2, SSU1, SSY1, SSZ1, STE18, STE2, STE20, STE24, STE3, STE6, STP2, STP22, STT3, SUB1, SUB2, SUC2, SUI1, SUN4, SVS1, SWC3, SWF1,
SWS2, TAF10, TAF9, TAH1, TAH11, TAL1, TAN1, TAT2, TCP1, TDA4, TDA7, TDH1, TDH2, TDH3, TEA1, TEF1, TEF4, TFB3, TFG2, TGL1, TGL5, THG1, THI6, THI7, THI72,
THR1, THR4, TIF11, TIF35, TIF6, TIM10, TIM11, TIM12, TIM13, TIM18, TIM50, TIM8, TIP1, TIP20, TIR2, TMA16, TMA22, TMA7, TMN2, TMS1, TOA1, TOA2, TOK1, TOM40, TOM6,
TOM7, TOS1, TOS6, TPC1, TPD3, TPK2, TPM2, TPS1, TPT1, TRI1, TRM10, TRM2, TRM5, TRM7, TRX1, TRX2, TSC10, TSR2, TSR3, TUB1, TUB2, TUB4, TUP1, TVP18, TY1A-A,
TY1A-BR, TY1A-DR2, TY1A-DR3, TY1A-DR5, TY1A-GR2, TY1A-H, TY1A-ML1, TY1A-MR1, TY1A-MR2, TY1A-NL1, TY1A-NL2, TY1B-A, TY1B-BR, TY1B-DR3, TY1B-DR5, TY1B-DR6, TY1B-GR3, TY1B-JR1, TY1B-JR2, TY1B-LR1, TY1B-MR1, TY1B-MR2, TY1B-OL, TY1B-OR, TY1B-PL,
TY1B-PR2, TY2A-GR2, TY2B-GR2, TY2B-LR1, TY2B-OR1, TY2B-OR2, TY3A-G, TY5A, TYE7, TYS1, UBA3, UBC12, UBC7, UBC9, UBP7, UBX2, UME1, URA1, URA3, URA4, URM1, USA1, UTH1, UTP11, UTP14,
UTP20, UTP23, UTP6, VAC17, VAM3, VAN1, VBA2, VBA4, VMA11, VMA2, VMA21, VMA3, VMA5, VMA7, VMA8, VMA9, VNX1, VPH1, VPH2, VPS21, VPS52, VPS63, VRP1, VTC1, WSC2,
WSC3, WTM1, WTM2, YAK1, YAR1, YBT1, YCK1, YEA4, YEF3, YFH1, YHC1, YIA6, YIF1, YIH1, YIP5, YKE2, YKE4, YKT6, YME1, YND1, YNK1, YOR1, YPS3, YPT6, YRB1,
YRF1-2, YRF1-3, YRF1-4, YRF1-5, YSR3, YSW1, YSY6, YUR1, ZEO1, ZPR1, ZRT3, ZUO1, ZWF1
